Organism: Homo sapiens
Source: GeneSigDB
Tissue: Testicular
Study organism: Human
Platform: OPERON_HUMANv2
Source paper: PMID 17711579, Table1a1

Genes (26):
ASTN2, CASP8, CCNG2, CDC14B, CTNNB1, DGKE, EGR1, ERBB4, ESR1, GAS1, GML, GPR87, HDAC9, IGF1R, IL2, MAPK8, MBD4, NAV3, NOTCH1, PIAS2, PIK3CA, PTK2, PTPRO, SMARCB1, STARD4,
TRIM22

Signature: Testicular_Duale07_26genes
Table 1: List of p53 responsive genes (n = 37). 26 genes were up-regulated and 11 genes were down-regulated in the TGCT cells following cisplatin exposure; A) 26 p53 target genes that are up-regulated in TGCT cells and down-regulated in HCT116 cells
